Organism: Homo sapiens
Source: Harmonizome dataset Pathway Commons Protein-Protein Interactions
Set type: interacting protein
Association: protein-protein associations from low-throughput or high-throughput protein-protein interaction data
Measurement: association by data aggregation

Genes (10):
- HDAC1 (histone deacetylase 1)
- EP300 (EP300 lysine acetyltransferase)
- UBC (ubiquitin C)
- PIAS1 (protein inhibitor of activated STAT 1)
- CAND1 (cullin associated and neddylation dissociated 1)
- TAF1 (TATA-box binding protein associated factor 1)
- TBP (TATA-box binding protein)
- ELAVL1 (ELAV like RNA binding protein 1)
- SMAD1 (SMAD family member 1)
- MYC (MYC proto-oncogene, bHLH transcription factor)

Gene set: ZNF76
zinc finger protein 76.  (NCBI Entrez Gene Database, 7629)
Link: http://www.ncbi.nlm.nih.gov/gene/7629
